Organism: Homo sapiens
Source: Enrichr library Rummagene signatures
Set type: gene sets mined from supplementary tables of open-access papers
Resource: https://rummagene.com/

Labelled down (50):
SPTBN2, TSPAN13, DVL1, PRG3, MAFF, P2RY2, NR4A1, TGFBI, TSPYL2, SLC44A4, A4GALT, STUM, PER1, ELANE, CCER2, CTSK, NR4A2, CDK3, PAQR6, PABPN1L, AGMAT, NFIX, CARD14, PABPN1, KRT13,
NR4A3, DVL1P1, ZBTB10, UPF3B, COL18A1, IRS2, CSRNP1, MRC1, BLVRA, CHCHD6, ASTL, CNFN, PRTN3, KISS1R, FBXL19, ATP1B2, SMIM10L1, HMGN5, BCL2L2, PKLR, SBDS, S100A9, SAP30, APOE, SIK1

Gene set: PMC7927998-2020 249243 SLOMA SUPPL TAB3.xls-down Coding patient1-MPO
Study: PMC7927998
